GO term: calcium, potassium:sodium antiporter activity
Species: Xenopus laevis
Database: Gene Ontology annotations
Description: Enables the transfer of a solute or solutes from one side of a membrane to the other according to the reaction: Ca2+(in) + K+(in) + Na+(out) = Ca2+(out) + K+(out) + Na+(in).
Identifier: GO:0008273
Parent terms: is a calcium:sodium antiporter activity; is a solute:potassium antiporter activity
Aspect: molecular function
Evidence codes: IEA electronic annotation

Genes annotated directly (3):
- slc24a3.S (solute carrier family 24 (sodium/potassium/calcium exchanger), member 3 S homeolog): enables, IEA
- slc24a4.L (solute carrier family 24 member 4 L homeolog): enables, IEA
- slc24a4.S (solute carrier family 24 member 4 S homeolog): enables, IEA
